toll-like receptor 7 signaling pathway (GO:0034154)
Mus musculus, miEAA, GO Annotations indirect mature

microRNAs (11):
mmu-miR-669m-5p, mmu-miR-466m-5p, mmu-miR-466k, mmu-miR-466n-5p, mmu-miR-1964-5p, mmu-miR-466h-5p, mmu-miR-466d-5p, mmu-miR-1199-5p, mmu-miR-466j, mmu-miR-466l-5p, mmu-miR-466i-5p
